pre-miRNA 3'-end processing
Caenorhabditis elegans, Gene Ontology annotations

Any process involved in forming distinct miRNA isoforms from a mature miRNA that differ at their 3'-ends.

Identifier: GO:0044747
Parent terms: is a pre-miRNA processing; is a regulatory ncRNA 3'-end processing; part of miRNA processing
Aspect: biological process
Evidence codes: ISS sequence or structural similarity

Genes annotated directly (1):
- mut-7 (Exonuclease mut-7): involved in, ISS PMID:10535732
